# Cul2-RING ubiquitin ligase complex (GO:0031462)

Organism: Caenorhabditis elegans
Source: WormEnrichr library GO Cellular Component 2018
Set type: genes annotated to a Gene Ontology cellular component

Genes (24):
elc-1, cul-2, rbx-1, C50F2.1, gadr-3, zeel-1, gadr-2, fem-1, zer-1, vhl-1, rbx-2, gadr-5, Y9C9A.13, Y55F3C.9, ebax-1, K05C4.9, gadr-6, lrr-1, C48D1.1, elb-1, gadr-4, Y39A1A.17, F44E5.2, zyg-11
